Set: Increased Lung Tissue Damping MP:0011047
Species: Mus musculus
Database: Enrichr library MGI Mammalian Phenotype Level 4 2024
Set type: genes associated with a phenotype
Resource: http://www.informatics.jax.org/

Genes (10):
Adk, Sox14, Gdf6, Ltn1, Cby1, Fam185a, Amelx, Fam167a, Rnf208, Krt31
